Organism: Caenorhabditis elegans
Source: WormEnrichr library Phenotype GeneRIF Predicted zscore
Set type: genes predicted for the term from their co-expression with genes already linked to it

Genes (200):
adr-1 alg-2 arf-1 arrd-1 arrd-4 atf-6 attf-2 atz-1 B0250.12 bath-9 baz-2 bet-2 C05D9.7 C05E11.3 C05G5.5 C06A6.2 C06E1.1 C07D10.5 C08F1.10 C08F1.11 C09E7.4 C16H3.3 C17E4.20 C35E7.5 C39B5.2
C40A11.2 C40A11.3 C40A11.4 C40A11.6 C52B9.8 C56E6.2 cam-1 cav-1 cbp-1 cdc-14 cdc-25.2 cdl-1 cdt-1 cec-1 cec-4 cec-8 ced-11 ceh-16 ceh-20 ceh-27 ceh-36 ceh-58 ceh-86 cfz-2 chd-3
chd-7 chdp-1 cht-1 citk-1 clec-266 cnt-2 coh-1 cpg-24 cst-1 cyd-1 ddr-2 dhhc-1 die-1 dpy-21 dpy-22 dpy-27 E02D9.1 ebax-1 EEED8.15 EEED8.2 efl-3 efn-4 elof-1 elt-1 epc-1
epg-7 ergi-1 eya-1 F09C8.2 F13C5.2 F20C5.6 F33E2.5 F33H2.3 F44F1.6 F48E3.6 F48F7.6 F52D10.2 F53B3.5 F53G2.1 F54D5.5 F58H1.5 F59C12.3 faxc-1 fbxb-88 fbxc-40 fbxc-51 flcn-1 fox-1 gei-4 gldi-4
hel-1 hil-2 hil-3 his-24 his-72 hlh-14 hlh-2 hmg-1.1 hmg-1.2 hmg-11 hmp-1 hpk-1 hrpa-1 ife-4 igcm-3 igcm-4 inx-2 inx-3 irx-1 K04B12.2 kal-1 lbp-1 ldb-1 let-19 let-418
let-526 lgg-1 lgl-1 lido-9 lin-66 lron-11 lsy-2 lsy-22 M01B2.10 mab-20 mec-8 mig-13 mig-2 mls-2 mnp-1 ncam-1 nova-1 nra-3 nsy-1 pbrm-1 pkn-1 pqn-21 pqn-53 pxd-1 R02D5.1
R04A9.7 R11G1.7 rabr-1 rsp-2 sax-3 sdn-1 sex-1 skr-20 skr-21 sox-2 spdl-1 spig-12 sto-1 swan-1 swan-2 swsn-1 swsn-4 swsn-7 syd-2 sys-1 syx-3 T05H10.4 T05H4.11 T09B4.5 T22B7.4
T23C6.4 T23F11.4 T24B8.3 T26C12.3 T28F4.1 tam-1 tbx-2 top-1 tres-1 tsp-21 ubc-3 unc-130 unc-37 unc-84 W04A8.4 Y17G9B.2 Y49A10A.2 Y65A5A.1 Y82E9BR.17 zip-7 ZK1053.4 ZK484.3 ZK512.1 ZK930.6 ztf-29

Gene list: developmental morphology variant
